pantothenate metabolic process (GO:0015939)
Homo sapiens, miEAA, GO Annotations indirect mature

microRNAs (104):
- hsa-miR-215-5p
- hsa-miR-4666a-3p
- hsa-miR-3910
- hsa-miR-409-3p
- hsa-miR-6511a-5p
- hsa-miR-1228-3p
- hsa-miR-1322
- hsa-miR-6748-3p
- hsa-miR-5011-5p
- hsa-miR-6808-5p
- hsa-miR-1272
- hsa-let-7b-3p
- hsa-let-7f-2-3p
- hsa-miR-6823-3p
- hsa-miR-221-5p
- hsa-miR-449b-5p
- hsa-miR-8064
- hsa-miR-300
- hsa-miR-1229-3p
- hsa-miR-557
- hsa-miR-520d-5p
- hsa-miR-302f
- hsa-miR-192-5p
- hsa-miR-7849-3p
- hsa-miR-219b-3p
- hsa-miR-940
- hsa-miR-4294
- hsa-miR-190a-3p
- hsa-miR-877-3p
- hsa-miR-148a-5p
- hsa-miR-377-3p
- hsa-miR-186-5p
- hsa-miR-4477a
- hsa-miR-8069
- hsa-miR-216b-3p
- hsa-miR-143-5p
- hsa-miR-6807-5p
- hsa-miR-4642
- hsa-miR-27a-5p
- hsa-miR-4751
- hsa-miR-802
- hsa-miR-615-3p
- hsa-let-7f-1-3p
- hsa-miR-23b-3p
- hsa-miR-124-3p
- hsa-miR-4695-5p
- hsa-miR-6754-3p
- hsa-miR-5004-5p
- hsa-miR-4309
- hsa-miR-4796-5p
- hsa-let-7a-3p
- hsa-miR-92a-3p
- hsa-miR-3944-5p
- hsa-miR-506-3p
- hsa-miR-4768-3p
- hsa-miR-26b-5p
- hsa-miR-3202
- hsa-miR-1910-3p
- hsa-miR-10a-5p
- hsa-miR-1185-1-3p
- hsa-miR-132-3p
- hsa-miR-194-3p
- hsa-miR-524-5p
- hsa-miR-6837-3p
- hsa-miR-3915
- hsa-miR-5588-5p
- hsa-miR-4722-5p
- hsa-miR-4789-5p
- hsa-miR-4533
- hsa-miR-2114-3p
- hsa-miR-1185-2-3p
- hsa-miR-497-5p
- hsa-miR-656-3p
- hsa-miR-3198
- hsa-miR-194-5p
- hsa-miR-507
- hsa-miR-4689
- hsa-miR-4799-3p
- hsa-miR-6893-5p
- hsa-miR-4720-5p
- hsa-miR-34c-5p
- hsa-miR-335-5p
- hsa-miR-4517
- hsa-miR-605-3p
- hsa-miR-576-3p
- hsa-miR-2467-3p
- hsa-miR-6858-5p
- hsa-miR-924
- hsa-miR-1289
- hsa-miR-98-3p
- hsa-miR-936
- hsa-miR-412-3p
- hsa-miR-1224-5p
- hsa-miR-1304-3p
- hsa-miR-34a-5p
- hsa-miR-3714
- hsa-miR-98-5p
- hsa-miR-2115-5p
- hsa-miR-526b-5p
- hsa-miR-449a
- hsa-miR-381-3p
- hsa-miR-3116
- hsa-miR-8073
- hsa-miR-1285-5p
